Organism: Homo sapiens
Source: KEA3, BioGRID 2021 library
Content: binding partners from BioGRID

Interacting proteins (7):
HNRNPL, HSP90AA1, NEDD4, NEDD4L, PRKAR1A, PRKAR2B, XPO1

Kinase: PRKX (protein kinase cAMP-dependent X-linked catalytic subunit)
